gap junction assembly
Danio rerio, Gene Ontology annotations

Assembly of gap junctions, which are found in most animal tissues, and serve as direct connections between the cytoplasms of adjacent cells. They provide open channels through the plasma membrane, allowing ions and small molecules (less than approximately a thousand daltons) to diffuse freely between neighboring cells, but preventing the passage of proteins and nucleic acids.

Identifier: GO:0016264
Parent terms: is a cell-cell junction assembly
Aspect: biological process
Evidence codes: IMP mutant phenotype

Genes annotated directly (1):
- tjp1b (tight junction protein 1b): acts upstream of or within, IMP PMID:29103941
